Gene set: CCNF
Organism: Homo sapiens
Source: Harmonizome dataset MSigDB Cancer Gene Co-expression Modules
Set type: co-expressed gene
Association: gene-gene associations by co-expression of genes across collections of microarray samples
Measurement: gene expression by microarray or RNA-seq
cyclin F. This gene encodes a member of the cyclin family. Cyclins are important regulators of cell cycle transitions through their ability to bind and activate cyclin-dependent protein kinases. This member also belongs to the F-box protein family which is characterized by an approximately 40 amino acid motif, the F-box. The F-box proteins constitute one of the four subunits of the ubiquitin protein ligase complex called SCFs (SKP1-cullin-F-box), which function in phosphorylation-dependent ubiquitination. The F-box proteins are divided into 3 classes: Fbws containing WD-40 domains, Fbls containing leucine-rich repeats, and Fbxs containing either different protein-protein interaction modules or no recognizable motifs. The protein encoded by this gene belongs to the Fbxs class and it was one of the first proteins in which the F-box motif was identified. [provided by RefSeq, Jul 2008] (NCBI Entrez Gene Database, 899)
Link: http://www.broadinstitute.org/gsea/msigdb/cards/MORF_CCNF

Genes (77):
- SCAMP1 (secretory carrier membrane protein 1)
- CPSF4 (cleavage and polyadenylation specific factor 4)
- JRK (Jrk helix-turn-helix protein)
- CDC7 (cell division cycle 7)
- NUDT13 (nudix hydrolase 13)
- WDR62 (WD repeat domain 62)
- MKI67 (marker of proliferation Ki-67)
- FRYL (FRY like transcription coactivator)
- MARS1 (methionyl-tRNA synthetase 1)
- TRIM27 (tripartite motif containing 27)
- ANP32E (acidic nuclear phosphoprotein 32 family member E)
- FANCI (FA complementation group I)
- PDXDC1 (pyridoxal dependent decarboxylase domain containing 1)
- FANCG (FA complementation group G)
- C1orf216 (chromosome 1 open reading frame 216)
- PEX3 (peroxisomal biogenesis factor 3)
- GTSE1 (G2 and S-phase expressed 1)
- SMG1 (SMG1 nonsense mediated mRNA decay associated PI3K related kinase)
- ARHGAP11A (Rho GTPase activating protein 11A)
- TAF5 (TATA-box binding protein associated factor 5)
- CCNF (cyclin F)
- EXTL2 (exostosin like glycosyltransferase 2)
- TTI1 (TELO2 interacting protein 1)
- CAMK2G (calcium/calmodulin dependent protein kinase II gamma)
- TIMM44 (translocase of inner mitochondrial membrane 44)
- TRIP13 (thyroid hormone receptor interactor 13)
- NKRF (NFKB repressing factor)
- TPP2 (tripeptidyl peptidase 2)
- KPNB1 (karyopherin subunit beta 1)
- MYCBP (MYC binding protein)
- RAP1A (RAP1A, member of RAS oncogene family)
- SYNJ2 (synaptojanin 2)
- PIGF (phosphatidylinositol glycan anchor biosynthesis class F)
- DNA2 (DNA replication helicase/nuclease 2)
- AFF2 (ALF transcription elongation factor 2)
- MFN2 (mitofusin 2)
- LARS2 (leucyl-tRNA synthetase 2, mitochondrial)
- HSPA13 (heat shock protein family A (Hsp70) member 13)
- SPRED2 (sprouty related EVH1 domain containing 2)
- MPHOSPH6 (M-phase phosphoprotein 6)
- DIMT1 (DIM1 rRNA methyltransferase and ribosome maturation factor)
- HMGN4 (high mobility group nucleosomal binding domain 4)
- BRCA1 (BRCA1 DNA repair associated)
- UBE2V2 (ubiquitin conjugating enzyme E2 V2)
- PLK4 (polo like kinase 4)
- SPAST (spastin)
- CDK11A (cyclin dependent kinase 11A)
- CENPA (centromere protein A)
- CSTF3 (cleavage stimulation factor subunit 3)
- TMEM11 (transmembrane protein 11)
- ADGRL1 (adhesion G protein-coupled receptor L1)
- PLEKHB1 (pleckstrin homology domain containing B1)
- TAF2 (TATA-box binding protein associated factor 2)
- COQ2 (coenzyme Q2, polyprenyltransferase)
- CETN3 (centrin 3)
- EEF1AKMT3 (EEF1A lysine methyltransferase 3)
- PHF10 (PHD finger protein 10)
- SIGMAR1 (sigma receptor chaperone 1)
- NFYB (nuclear transcription factor Y subunit beta)
- MSH3 (mutS homolog 3)
- HLTF (helicase like transcription factor)
- RFC5 (replication factor C subunit 5)
- EIF4E (eukaryotic translation initiation factor 4E)
- PPP5C (protein phosphatase 5 catalytic subunit)
- MAD2L1 (mitotic arrest deficient 2 like 1)
- HNRNPL (heterogeneous nuclear ribonucleoprotein L)
- RRP9 (ribosomal RNA processing 9, U3 small nucleolar RNA binding protein)
- POLA1 (DNA polymerase alpha 1, catalytic subunit)
- CLPX (caseinolytic mitochondrial matrix peptidase chaperone subunit X)
- NELFA (negative elongation factor complex member A)
- CNOT9 (CCR4-NOT transcription complex subunit 9)
- DDX46 (DEAD-box helicase 46)
- EIF5B (eukaryotic translation initiation factor 5B)
- SEC23IP (SEC23 interacting protein)
- PAXIP1 (PAX interacting protein 1)
- BMS1 (BMS1 ribosome biogenesis factor)
- LPGAT1 (lysophosphatidylglycerol acyltransferase 1)
